# age related macular degeneration 15

Organism: Rattus norvegicus
Source: Rat Genome Database disease ontology annotations
Evidence codes: ISO sequence orthology

An age related macular degeneration conferred by variation in the C9 gene on chromosome 5p13.

Genes annotated directly (1):
- C9 (complement C9): ISO from OMIM; ISO from ClinVar PMID:25741868

Identifier: DOID:0110027
Synonyms: ARMD15
Parent terms: is a age related macular degeneration
